SMIM1 (Homo sapiens): relations recorded in curated interaction databases

SMIM1 interacts with ANKS6 (IntAct/BioGRID) [PMID 32296183]; AQP6 (IntAct/BioGRID) [PMID 32296183]; ASZ1 (IntAct/BioGRID) [PMID 32296183]; BCL2L13 (IntAct/BioGRID) [PMID 32296183]; BIK (IntAct/BioGRID) [PMID 32296183]; CD74 (IntAct/BioGRID) [PMID 32296183]; CISD2 (IntAct/BioGRID) [PMID 32296183]; COMT (IntAct/BioGRID) [PMID 32296183]; CREB3L1 (IntAct/BioGRID) [PMID 32296183]; CYB561 (IntAct/BioGRID) [PMID 32296183]; EBP (IntAct/BioGRID) [PMID 32296183]; ERGIC3 (IntAct/BioGRID) [PMID 32296183]; FAM174A (IntAct/BioGRID) [PMID 32296183]; FAM209A (IntAct/BioGRID) [PMID 32296183]; FAM210B (IntAct/BioGRID) [PMID 32296183]; FCER1G (BioGRID) [PMID 32296183]; FFAR2 (IntAct/BioGRID) [PMID 32296183]; FNDC9 (IntAct/BioGRID) [PMID 32296183]; GJA8 (IntAct/BioGRID) [PMID 32296183]; GJB5 (IntAct/BioGRID) [PMID 32296183]; HACD2 (IntAct/BioGRID) [PMID 32296183]; HSD17B13 (IntAct/BioGRID) [PMID 32296183]; ICAM3 (IntAct/BioGRID) [PMID 32296183]; JAGN1 (IntAct/BioGRID) [PMID 32296183]; KIR2DL3 (IntAct/BioGRID) [PMID 32296183].
SMIM1 interacts with LHFPL5 (IntAct/BioGRID) [PMID 32296183]; LRP10 (IntAct/BioGRID) [PMID 32296183]; LRRC4C (IntAct/BioGRID) [PMID 32296183]; MFF (IntAct/BioGRID) [PMID 32296183]; MFSD6 (IntAct/BioGRID) [PMID 32296183]; MUC1 (IntAct/BioGRID) [PMID 32296183]; NAALAD2 (IntAct/BioGRID) [PMID 32296183]; NDUFAF2 (IntAct/BioGRID) [PMID 32296183]; PVR (IntAct/BioGRID) [PMID 32296183]; REEP4 (IntAct/BioGRID) [PMID 32296183]; RELL2 (IntAct/BioGRID) [PMID 32296183]; RETREG3 (IntAct/BioGRID) [PMID 32296183]; SAR1A (IntAct/BioGRID) [PMID 32296183]; SCN3B (IntAct/BioGRID) [PMID 32296183]; SDC3 (BioGRID) [PMID 32296183]; SIGLEC7 (IntAct/BioGRID) [PMID 32296183]; SLC10A6 (IntAct/BioGRID) [PMID 32296183]; SLC18A1 (IntAct/BioGRID) [PMID 32296183]; SLC26A11 (IntAct/BioGRID) [PMID 32296183]; STING1 (IntAct/BioGRID) [PMID 32296183]; STX1A (IntAct/BioGRID) [PMID 32296183]; TM4SF19 (IntAct/BioGRID) [PMID 32296183]; TMEM154 (IntAct/BioGRID) [PMID 32296183]; TMEM31 (BioGRID) [PMID 32296183]; TMEM45B (IntAct/BioGRID) [PMID 32296183].
SMIM1 interacts with TMEM51 (IntAct/BioGRID) [PMID 32296183]; TMEM52B (IntAct/BioGRID) [PMID 32296183]; TMEM86B (IntAct/BioGRID) [PMID 32296183]; TMPRSS2 (IntAct/BioGRID) [PMID 32296183]; TMX2 (IntAct/BioGRID) [PMID 32296183]; ZDHHC15 (IntAct/BioGRID) [PMID 32296183].